H1-10-AS1 (Homo sapiens): relations recorded in curated interaction databases

H1-10-AS1 interacts with HNRNPH1 (BioGRID) [PMID 26760575]; HNRNPL (BioGRID) [PMID 28611215]; PTPN6 (BioGRID) [PMID 27432908]; SERPINH1 (IntAct/BioGRID) [PMID 30021884].